# pyrimidine-containing compound metabolic process

Organism: Caenorhabditis elegans
Source: Gene Ontology annotations
Aspect: biological process
Evidence codes: IEA electronic annotation

The chemical reactions and pathways involving a pyrimidine-containing compound, i.e. any compound that contains pyrimidine or a formal derivative thereof.

Genes annotated directly (2):
- cdd-1 (Cytidine deaminase): involved in, IEA
- cdd-2 (Cytidine deaminase): involved in, IEA

Further genes annotated to more specific terms (28):
dhp-1, dhp-2, tyms-1, pyr-1, F40F8.1, upp-1, upb-1, tpk-1, dpyd-1, apy-1, thk-1, unc-33, B0001.4, ndk-1, F19B6.1, C29F7.3, F38B2.4, dhod-1, alh-8, R12E2.11, ZK643.2, umps-1, nth-1, uda-1, dtmk-1,
ntp-1, mig-23, ctps-1

Identifier: GO:0072527
Synonyms: pyrimidine and derivative metabolic process; pyrimidine-containing compound metabolism
Parent terms: is a metabolic process
Child terms with annotated genes: pyrimidine nucleobase metabolic process (14); pyrimidine nucleoside metabolic process (3); pyrimidine nucleotide metabolic process (21); thiamine-containing compound metabolic process (1); pyrimidine-containing compound biosynthetic process (19); pyrimidine-containing compound catabolic process (14)
